Organism: Saccharomyces cerevisiae S288C
Source: Alliance of Genome Resources disease annotations
Evidence codes: IEA electronic annotation

Associated genes (1):
- MES1 (methionine--tRNA ligase MES1): implicated via orthology, IEA based on MARS1 (Hsa)

Disease: nonphotosensitive trichothiodystrophy 9
A nonphotosensitive trichothiodystrophy that is characterized by brittle hair and nails and scaly skin, accompanied by failure to thrive, microcephaly, and neuromotor developmental delay that has material basis in homozygous mutation in the MARS1 gene on chromosome 12q13.
Identifier: DOID:0061024
Synonyms: TTD9
Parent terms: is a autosomal recessive disease; is a nonphotosensitive trichothiodystrophy
